GO term: zonula adherens
Species: Danio rerio
Database: Gene Ontology annotations
Description: A cell-cell adherens junction which forms a continuous belt near the apex of epithelial cells.
Identifier: GO:0005915
Synonyms: adhesion belt; belt desmosome; intermediate junction; zonula adhaerens
Parent terms: is a adherens junction; part of apical junction complex
Aspect: cellular component
Evidence codes: IDA direct assay; ISS sequence or structural similarity

Genes annotated directly (3):
- ctnnb1 (catenin beta 1): located in, IDA PMID:11591316
- plekha7a (pleckstrin homology domain containing A7a): located in, ISS
- prkci (protein kinase C, iota): located in, IDA PMID:11591316
